Organism: Rattus norvegicus
Source: miEAA, GO Annotations indirect mature

microRNAs (4):
rno-miR-195-5p, rno-miR-214-3p, rno-miR-16-5p, rno-miR-15b-5p

microRNA set: negative regulation of GTPase activity (GO:0034260)
